GO term: histone H4K20 trimethyltransferase activity
Species: Mus musculus
Database: Gene Ontology annotations
Description: Catalysis of the reaction: L-lysyl(20)-[histone H4] + 3 S-adenosyl-L-methionine = 3 H+ + N(6),N(6),N(6)-trimethyl-L-lysyl(20)-[histone H4] + 3 S-adenosyl-L-homocysteine. This reaction is the addition of three methyl groups to the lysine residue at position 20 of the histone H4 protein, producing histone H4K20me3.
Identifier: GO:0140943
Synonyms: histone H4K20 trimethylase activity; histone H4K20 trimethylation; histone lysine N-trimethyltransferase activity (H4-K20 specific)
Parent terms: is a histone H4K20 methyltransferase activity
Aspect: molecular function
Evidence codes: IEA electronic annotation

Genes annotated directly (1):
- Smyd5 (SET and MYND domain containing 5): enables, IEA
